Disease: Aniridia 3
Species: Homo sapiens
Database: Rat Genome Database disease ontology annotations
Identifier: DOID:9001549
Synonyms: AN3
Parent terms: is a aniridia
Evidence codes: IAGP association of genotype and phenotype

Genes annotated directly (1):
- TRIM44 (TRIM family member 44): IAGP from ClinVar; IAGP from OMIM; IAGP from ClinVar PMID:25741868
